Organism: Aspergillus nidulans FGSC A4
Source: Gene Ontology annotations
Aspect: molecular function
Evidence codes: IBA biological aspect of ancestor

Genes annotated directly (1):
- ANIA_02525 (threo-3-hydroxy-L-aspartate ammonia-lyase SRY1): enables, IBA

GO term: serine racemase activity
Catalysis of the reaction: L-serine = D-serine.
Identifier: GO:0030378
Parent terms: is a amino-acid racemase activity
